microRNA set: histone chaperone activity (GO:0140713)
Species: Mus musculus
Database: miEAA, GO Annotations indirect mature

microRNAs (17):
- mmu-miR-340-5p
- mmu-miR-1199-5p
- mmu-miR-1264-3p
- mmu-miR-466i-5p
- mmu-miR-466l-5p
- mmu-miR-3064-5p
- mmu-miR-223-3p
- mmu-miR-129-5p
- mmu-miR-466k
- mmu-miR-26a-5p
- mmu-miR-496a-3p
- mmu-miR-1843b-5p
- mmu-miR-3087-3p
- mmu-miR-466i-3p
- mmu-miR-3085-3p
- mmu-miR-466d-5p
- mmu-miR-3470b
